fbxo22
Homo sapiens, Harmonizome dataset GeneRIF Biological Term Annotations

F-box protein 22. This gene encodes a member of the F-box protein family which is characterized by an approximately 40 amino acid motif, the F-box. The F-box proteins constitute one of the four subunits of the ubiquitin protein ligase complex called SCFs (SKP1-cullin-F-box), which function in phosphorylation-dependent ubiquitination. The F-box proteins are divided into 3 classes: Fbws containing WD-40 domains, Fbls containing leucine-rich repeats, and Fbxs containing either different protein-protein interaction modules or no recognizable motifs. The protein encoded by this gene belongs to the Fbxs class and, as a transcriptional target of the tumor protein p53, is thought to be involved in degradation of specific proteins in response to p53 induction. Alternative splicing results in multiple transcript variants. [provided by RefSeq, Dec 2010] (NCBI Entrez Gene Database, 26263)

Set type: biological term
Association: gene-biological term associations from literature-supported statements describing functions of genes
Measurement: association by literature curation

Genes (3):
FBXO22, SKP1, SRR
